cafe au lait spots, multiple
Homo sapiens, GenCC gene-disease validity submissions

Identifier: MONDO:0007245

Genes (1):
- LZTR1 (leucine zipper like post translational regulator 1): supportive (autosomal dominant, Orphanet) PMID:39140257
